# negative regulation of epidermal cell differentiation

Organism: Rattus norvegicus
Source: Gene Ontology annotations
Aspect: biological process
Evidence codes: ISO sequence orthology; ISS sequence or structural similarity

Any process that stops, prevents, or reduces the frequency, rate or extent of epidermal cell differentiation.

Genes annotated directly (3):
- Dll1 (delta like canonical Notch ligand 1): involved in, ISS; ISO
- Ezh2 (enhancer of zeste 2 polycomb repressive complex 2 subunit): acts upstream of or within, ISO
- Gdf3 (growth differentiation factor 3): involved in, ISO

Further genes annotated to more specific terms (14):
Reg3b, Reg3g, Hes1, Msx2, Notch1, Tp63, Reg3a, Hes5, Hoxa7, Extl3, Krt15, Srsf6, Shoc2, Ovol2

Identifier: GO:0045605
Synonyms: down regulation of epidermal cell differentiation; down-regulation of epidermal cell differentiation; downregulation of epidermal cell differentiation
Parent terms: is a negative regulation of epithelial cell differentiation; is a regulation of epidermal cell differentiation; is a negative regulation of epidermis development
Regulates: negatively regulates epidermal cell differentiation
Child terms with annotated genes: negative regulation of inner ear auditory receptor cell differentiation (4); negative regulation of keratinocyte differentiation (11)
